# ALANINE AMINOTRANSFERASE LEVELS IN NON-ALCOHOLIC FATTY LIVER DISEASE

Organism: Homo sapiens
Source: Enrichr library GWAS Catalog 2025
Set type: genes mapped to variants associated with a trait
Resource: https://www.ebi.ac.uk/gwas

Genes (9):
- CREB5 (cAMP responsive element binding protein 5)
- GRIK3 (glutamate ionotropic receptor kainate type subunit 3)
- KIF16B (kinesin family member 16B)
- NOS1AP (nitric oxide synthase 1 adaptor protein)
- PNPLA3 (patatin like domain 3, 1-acylglycerol-3-phosphate O-acyltransferase)
- RESF1 (retroelement silencing factor 1)
- SDC1 (syndecan 1)
- TRMT44 (tRNA methyltransferase 44 homolog)
- XDH (xanthine dehydrogenase)
